Breast_Albrektsen07_16genes
Homo sapiens, GeneSigDB

Table 3 Genes regulated by factor VIIa (FVIIa) (P < 0.01 and more than 2-fold) as well as both protease-activated receptor 1 (PAR1) and PAR2 agonist peptides in MDA-MB231 cells exposed to the agonist for 6 h

Tissue: Breast
Study organism: Human
Platform: Custom cDNA Array
Source paper: PMID 17470200, Table31

Genes (16):
PLAU, CDKN1A, CDK5R1, POU2F2, NREP, PDCD6, CSF2, HDAC5, NFKB1, CAMK1, ACACB, CDKN1C, ID1, SAA1, SERPINE1, G0S2
